heterotrimeric G-protein complex assembly (GO:1902605)
Mus musculus, miEAA, GO Annotations indirect mature

microRNAs (1):
mmu-miR-297a-5p
